Organism: Danio rerio
Source: Alliance of Genome Resources disease annotations
Evidence codes: IEA electronic annotation

Associated genes (2):
- tpm2 (tropomyosin 2 (beta)): implicated via orthology, IEA based on TPM2 (Hsa)
- tpm3 (tropomyosin 3): implicated via orthology, IEA based on TPM3 (Hsa)

Disease: congenital myopathy 4A
A congenital myopathy that is characterized by skeletal muscle weakness, particularly in the muscles of the shoulders, upper arms, hips, and thighs.
Identifier: DOID:0080102
Synonyms: CFTD; CMYO4A; congenital fiber-type disproportion; congenital myopathy 4A, autosomal dominant; congenital myopathy with fiber-type disproportion; SEPN1-related disorders
Parent terms: is a autosomal dominant disease; is a physical disorder; is a congenital myopathy
